Phenotype: Anteverted nares (part 2 of 2)
Species: Homo sapiens
Database: Human Phenotype Ontology gene annotations
Description: Anteriorly-facing nostrils viewed with the head in the Frankfurt horizontal and the eyes of the observer level with the eyes of the subject. This gives the appearance of an upturned nose (upturned nasal tip).
Identifier: HP:0000463
Synonyms: Anteverted nose; Anteverted nostrils; Nasal tip, upturned; Nostrils anteverted; Upturned nares; Upturned nasal tip
Parent terms: is a Abnormal morphology of the nasal alae; is a Abnormal nostril morphology

Genes with this phenotype in their diseases, continued:
- MEF2C: 5q14.3 microdeletion syndrome (ORPHA:228384, occasional); neurodevelopmental disorder with hypotonia, stereotypic hand movements, and impaired language (OMIM:613443)
- MEG3: Kagami-Ogata syndrome due to maternal 14q32.2 microdeletion (ORPHA:254528, occasional); Temple syndrome due to maternal uniparental disomy of chromosome 14 (ORPHA:96184, occasional); Kagami-Ogata syndrome due to paternal uniparental disomy of chromosome 14 (ORPHA:96334, occasional)
- MEGF8: MEGF8-related Carpenter syndrome (OMIM:614976, 2/5)
- MESP2: Autosomal recessive spondylocostal dysostosis (ORPHA:2311, occasional)
- METTL23: intellectual developmental disorder, autosomal recessive 44 (OMIM:615942, 3/3)
- MICU1: proximal myopathy with extrapyramidal signs (OMIM:615673, 1/1)
- MID1: X-linked Opitz G/BBB syndrome (OMIM:300000, 17/44); Opitz GBBB syndrome (ORPHA:2745, frequent)
- MIPEP: lethal left ventricular non-compaction-seizures-hypotonia-cataract-developmental delay syndrome (OMIM:617228, 1/4)
- MKS1: Joubert syndrome with ocular anomaly (ORPHA:220493, occasional); Isolated Joubert syndrome (ORPHA:475, occasional)
- MLXIPL: Williams-Beuren syndrome (OMIM:194050, frequent)
- MN1: CEBALID syndrome (OMIM:618774, 24/25)
- MPLKIP: trichothiodystrophy 4, nonphotosensitive (OMIM:234050, occasional)
- MSL3: Basilicata-Akhtar syndrome (OMIM:301032, 4/16)
- MYCN: Megalencephaly-Polydactyly Syndrome (OMIM:620748, 2/2); Feingold syndrome type 1 (OMIM:164280)
- MYMK: Carey-Fineman-Ziter syndrome 1 (OMIM:254940, 8/8); Carey-Fineman-Ziter syndrome (ORPHA:1358, very frequent)
- MYMX (myomixer, myoblast fusion factor): Carey-Fineman-Ziter syndrome (ORPHA:1358, very frequent); Carey-Fineman-Ziter syndrome 2 (OMIM:619941, 1/2)
- NALCN: congenital contractures of the limbs and face, hypotonia, and developmental delay (OMIM:616266, 12/14)
- NARS2: DEND syndrome (ORPHA:79134, occasional)
- NEDD4L: periventricular nodular heterotopia 7 (OMIM:617201, 1/7)
- NEUROD2: Early infantile developmental and epileptic encephalopathy (ORPHA:1934, very rare)
- NEXMIF: X-linked intellectual disability, Cantagrel type (OMIM:300912); Epilepsy with myoclonic-atonic seizures (ORPHA:1942, very rare)
- NFIA: brain malformations with or without urinary tract defects (OMIM:613735, 1/1)
- NFIB: macrocephaly, acquired, with impaired intellectual development (OMIM:618286, 2/18)
- NFIX: Marshall-Smith syndrome (OMIM:602535, 23/31); Marshall-Smith syndrome (ORPHA:561, very frequent)
- NGLY1: congenital disorder of deglycosylation 1 (OMIM:615273)
- NIPBL: Cornelia de Lange syndrome 1 (OMIM:122470, 32/41); Cornelia de Lange syndrome (ORPHA:199, very frequent)
- NODAL: Microform holoprosencephaly (ORPHA:280200, occasional)
- NOTCH2: acroosteolysis dominant type (OMIM:102500); Hajdu-Cheney syndrome (ORPHA:955, frequent)
- NOVA2: neurodevelopmental disorder with or without autistic features and/or structural brain abnormalities (OMIM:618859, 1/6)
- NPHP1: Joubert syndrome with renal defect (ORPHA:220497, occasional)
- NR2F1: Optic atrophy-intellectual disability syndrome (ORPHA:401777, occasional); Bosch-Boonstra-Schaaf optic atrophy syndrome (OMIM:615722, 1/6)
- NRAS: large congenital melanocytic nevus (OMIM:137550)
- NSD1: Sotos syndrome (OMIM:117550, 1/1)
- NSRP1: neurodevelopmental disorder with spasticity, seizures, and brain abnormalities (OMIM:620001, 1/6)
- NXN: robinow syndrome, autosomal recessive 2 (OMIM:618529, 3/3); Autosomal recessive Robinow syndrome (ORPHA:1507, very frequent)
- OBSL1: 3M syndrome (ORPHA:2616, very frequent); 3M syndrome 2 (OMIM:612921, 9/9)
- OCLN: pseudo-TORCH syndrome 1 (OMIM:251290)
- OFD1: Isolated Joubert syndrome (ORPHA:475, occasional)
- PAFAH1B1 (platelet activating factor acetylhydrolase 1b regulatory subunit 1): Miller-Dieker syndrome (ORPHA:531, very frequent)
- PAH: Maternal phenylketonuria syndrome (ORPHA:2209, occasional)
- PAICS: PHOSPHORIBOSYLAMINOIMIDAZOLE CARBOXYLASE DEFICIENCY (OMIM:619859, 1/2)
- PAK3: intellectual developmental disorder, X-linked 30 (OMIM:300558, 2/2)
- PAM16: autosomal recessive spondylometaphyseal dysplasia, Megarbane type (OMIM:613320)
- PAN2: developmental delay with variable cardiac and renal congenital anomalies and dysmorphic facies (OMIM:621384, 1/1)
- PARS2: developmental and epileptic encephalopathy, 75 (OMIM:618437)
- PBX1 (PBX homeobox 1): congenital anomalies of kidney and urinary tract syndrome with or without hearing loss, abnormal ears, or developmental delay (OMIM:617641)
- PDE4D: Acrodysostosis (ORPHA:950, frequent); acrodysostosis 2 with or without hormone resistance (OMIM:614613)
- PDE6D: Isolated Joubert syndrome (ORPHA:475, occasional)
- PDHA1: pyruvate dehydrogenase E1-alpha deficiency (OMIM:312170)
- PEX1: peroxisome biogenesis disorder 1A (Zellweger) (OMIM:214100); Neonatal adrenoleukodystrophy (ORPHA:44, very frequent)
- PEX10: Neonatal adrenoleukodystrophy (ORPHA:44, very frequent)
- PEX11B: Neonatal adrenoleukodystrophy (ORPHA:44, very frequent)
- PEX12: Neonatal adrenoleukodystrophy (ORPHA:44, very frequent)
- PEX13: Neonatal adrenoleukodystrophy (ORPHA:44, very frequent); peroxisome biogenesis disorder 11A (Zellweger) (OMIM:614883)
- PEX14: Neonatal adrenoleukodystrophy (ORPHA:44, very frequent)
- PEX16: Neonatal adrenoleukodystrophy (ORPHA:44, very frequent)
- PEX19: Neonatal adrenoleukodystrophy (ORPHA:44, very frequent)
- PEX2: Neonatal adrenoleukodystrophy (ORPHA:44, very frequent)
- PEX26: Neonatal adrenoleukodystrophy (ORPHA:44, very frequent)
- PEX3: Neonatal adrenoleukodystrophy (ORPHA:44, very frequent)
- PEX5: peroxisome biogenesis disorder 2B (OMIM:202370); Neonatal adrenoleukodystrophy (ORPHA:44, very frequent)
- PEX6: Neonatal adrenoleukodystrophy (ORPHA:44, very frequent)
- PHIP: PHIP-related behavioral problems-intellectual disability-obesity-dysmorphic features syndrome (ORPHA:589905, frequent); PHIP-related behavioral problems-intellectual disability-obesity-dysmorphic features syndrome (OMIM:617991)
- PIBF1: Isolated Joubert syndrome (ORPHA:475, occasional)
- PIEZO2: Marden-Walker syndrome (OMIM:248700)
- PIGA (phosphatidylinositol glycan anchor biosynthesis class A): multiple congenital anomalies-hypotonia-seizures syndrome 2 (OMIM:300868, 3/4)
- PIGF: onychodystrophy, osteodystrophy, impaired intellectual development, and seizures syndrome (OMIM:619356, 1/2)
- PIGN: multiple congenital anomalies-hypotonia-seizures syndrome 1 (OMIM:614080); Fryns syndrome (ORPHA:2059, frequent); Multiple congenital anomalies-hypotonia-seizures syndrome (ORPHA:280633, occasional)
- PIGP: Early infantile developmental and epileptic encephalopathy (ORPHA:1934, very rare)
- PIGQ: developmental and epileptic encephalopathy, 77 (OMIM:618548, 1/1); Early infantile developmental and epileptic encephalopathy (ORPHA:1934, very rare)
- PIGT: multiple congenital anomalies-hypotonia-seizures syndrome 3 (OMIM:615398)
- PIGY: hyperphosphatasia with impaired intellectual development syndrome 6 (OMIM:616809, 2/2)
- PIK3CD: Combined immunodeficiency with facio-oculo-skeletal anomalies (ORPHA:221139, frequent)
- PLCB3: spondylometaphyseal dysplasia with corneal dystrophy (OMIM:618961, 2/2)
- PLCH1: holoprosencephaly 14 (OMIM:619895, 1/4)
- PLEC: epidermolysis bullosa simplex 5C, with pyloric atresia (OMIM:612138, 3/3)
- PLK4: Autosomal recessive chorioretinopathy-microcephaly syndrome (ORPHA:2518, frequent)
- PLOD3: bone fragility with contractures, arterial rupture, and deafness (OMIM:612394, 1/1)
- PMM2: PMM2-CDG (ORPHA:79318, frequent)
- PNKP: Early infantile developmental and epileptic encephalopathy (ORPHA:1934, very rare)
- POLG2: mitochondrial DNA depletion syndrome 16 (hepatic type) (OMIM:618528, 1/1)
- POLR1A: acrofacial dysostosis Cincinnati type (OMIM:616462, 1/1)
- POLR3A: Wiedemann-Rautenstrauch syndrome (OMIM:264090, 1/3); Wiedemann-Rautenstrauch syndrome (ORPHA:3455, occasional)
- POLRMT: combined oxidative phosphorylation deficiency 55 (OMIM:619743, 1/8)
- POU1F1: pituitary hormone deficiency, combined, 1 (OMIM:613038)
- POU4F1: Non-progressive cerebellar ataxia with intellectual disability (ORPHA:314647, frequent)
- PPM1D: intellectual developmental disorder with gastrointestinal difficulties and high pain threshold (OMIM:617450, 5/12)
- PPP1CB: Noonan syndrome-like disorder with loose anagen hair (ORPHA:2701, frequent)
- PPP1R15B: Primary microcephaly-mild intellectual disability-young-onset diabetes syndrome (ORPHA:391408, occasional)
- PPP1R21: neurodevelopmental disorder with hypotonia, facial dysmorphism, and brain abnormalities (OMIM:619383, 3/3)
- PPP2R1A: Houge-Janssens syndrome 2 (OMIM:616362, 1/3); Houge-Janssens syndrome type 2 (ORPHA:457284, occasional)
- PRKAR1A: Acrodysostosis 1 with or without hormone resistance (OMIM:101800); Acrodysostosis (ORPHA:950, frequent)
- PRKD1: congenital heart defects and ectodermal dysplasia (OMIM:617364, 1/3)
- PRMT7: short stature-brachydactyly-obesity-global developmental delay syndrome (OMIM:617157, 4/7); Short stature-brachydactyly-obesity-global developmental delay syndrome (ORPHA:464288, frequent)
- PTBP1 (polypyrimidine tract binding protein 1): STAD syndrome (OMIM:621495, 7/26)
- PTCH1 (patched 1): Microform holoprosencephaly (ORPHA:280200, occasional)
- PTEN: Proteus-like syndrome (ORPHA:2969, occasional); Bannayan-Riley-Ruvalcaba syndrome (ORPHA:109, occasional)
- PTH1R: Blomstrand lethal chondrodysplasia (ORPHA:50945, frequent)
- PTPRF: breasts and/or nipples, aplasia or hypoplasia of, 2 (OMIM:616001, 2/3)
- PUF60 (poly(U) binding splicing factor 60): 8q24.3 microdeletion syndrome (ORPHA:508488, frequent); 8q24.3 microdeletion syndrome (OMIM:615583, 5/6)
- PURA: PURA-related severe neonatal hypotonia-seizures-encephalopathy syndrome due to a point mutation (ORPHA:438216, occasional); PURA-related severe neonatal hypotonia-seizures-encephalopathy syndrome due to a point mutation (OMIM:616158, 1/11); Severe neonatal hypotonia-seizures-encephalopathy syndrome due to 5q31.3 microdeletion (ORPHA:314655, occasional)
- PUS7: intellectual developmental disorder with abnormal behavior, microcephaly, and short stature (OMIM:618342, 2/3)
- PYCR2: PYCR2-related microcephaly-progressive leukoencephalopathy (ORPHA:481152, occasional); leukodystrophy, hypomyelinating, 10 (OMIM:616420)
- RAB18: Micro syndrome (ORPHA:2510, very frequent)
- RAB3GAP1 (RAB3 GTPase activating protein catalytic subunit 1): Warburg micro syndrome 1 (OMIM:600118, 1/7); Micro syndrome (ORPHA:2510, very frequent)
- RAB3GAP2: Micro syndrome (ORPHA:2510, very frequent)
- RAC1 (Rac family small GTPase 1): intellectual developmental disorder, autosomal dominant 48 (OMIM:617751); Microcephaly-corpus callosum and cerebellar vermis hypoplasia-facial dysmorphism-intellectual disability syndrome (ORPHA:500159, occasional)
- RAC3: neurodevelopmental disorder with structural brain anomalies and dysmorphic facies (OMIM:618577, 1/1)
- RAD21: Cornelia de Lange syndrome 4 (OMIM:614701, 2/5); Cornelia de Lange syndrome (ORPHA:199, very frequent)
- RAI1: Smith-Magenis syndrome (ORPHA:819, frequent)
- RALA (RAS like proto-oncogene A): Hiatt-Neu-Cooper neurodevelopmental syndrome (OMIM:619311)
- RALGAPA1: neurodevelopmental disorder with hypotonia, neonatal respiratory insufficiency, and thermodysregulation (OMIM:618797, 2/4)
- RBM10: TARP syndrome (OMIM:311900); TARP syndrome (ORPHA:2886, occasional)
- RBM8A: thrombocytopenia-absent radius syndrome (OMIM:274000)
- RECQL: RECON progeroid syndrome (OMIM:620370, 2/3)
- RERE: RERE-related neurodevelopmental syndrome (ORPHA:494344, occasional); neurodevelopmental disorder with or without anomalies of the brain, eye, or heart (OMIM:616975, 1/10)
- RHOBTB2: Early infantile developmental and epileptic encephalopathy (ORPHA:1934, very rare); developmental and epileptic encephalopathy, 64 (OMIM:618004, 1/10)
- RIC1: Catifa syndrome (OMIM:618761, 5/8)
- RIPPLY2: Autosomal recessive spondylocostal dysostosis (ORPHA:2311, occasional)
- RMRP: Cartilage-hair hypoplasia (ORPHA:175, occasional)
- RNF125: Tenorio syndrome (OMIM:616260, 1/6)
- RNF2: Luo-Schoch-Yamamoto syndrome (OMIM:619460, 1/2)
- RNU2-2 (RNA, U2 small nuclear 2): developmental and epileptic encephalopathy 119 (OMIM:621304, 3/3)
- RNU4-2: neurodevelopmental disorder with hypotonia, brain anomalies, distinctive facies, and absent language (OMIM:620851, 4/49)
- RNU4ATAC: microcephalic osteodysplastic primordial dwarfism type I (OMIM:210710, 1/10); Roifman syndrome (OMIM:616651, 6/6)
- ROR2: Autosomal recessive Robinow syndrome (ORPHA:1507, very frequent); autosomal recessive Robinow syndrome (OMIM:268310, 22/24)
- RPGRIP1L: Joubert syndrome with renal defect (ORPHA:220497, occasional); Joubert syndrome with hepatic defect (ORPHA:1454, occasional)
- RPS6KA3: Coffin-Lowry syndrome (OMIM:303600); Coffin-Lowry syndrome (ORPHA:192, very frequent)
- RTL1: Kagami-Ogata syndrome due to maternal 14q32.2 microdeletion (ORPHA:254528, occasional); Temple syndrome due to maternal uniparental disomy of chromosome 14 (ORPHA:96184, occasional); Kagami-Ogata syndrome due to paternal uniparental disomy of chromosome 14 (ORPHA:96334, occasional)
- SALL4: Duane retraction syndrome (ORPHA:233, frequent)
- SATB2: 2q32q33 deletion syndrome (ORPHA:251019, occasional); chromosome 2q32-q33 deletion syndrome (OMIM:612313, 1/1)
- SC5D (sterol-C5-desaturase): Lathosterolosis (ORPHA:46059, frequent); lathosterolosis (OMIM:607330, 1/1)
- SCN1A: Epilepsy with myoclonic-atonic seizures (ORPHA:1942, very rare)
- SCN1B: Early infantile developmental and epileptic encephalopathy (ORPHA:1934, very rare)
- SCN2A: Early infantile developmental and epileptic encephalopathy (ORPHA:1934, very rare)
- SEC23A (SEC23 homolog A, COPII component): craniolenticulosutural dysplasia (OMIM:607812)
- SETBP1: Schinzel-Giedion midface retraction syndrome (OMIM:269150)
- SETD1A: neurodevelopmental disorder with speech impairment and dysmorphic facies (OMIM:619056, 4/15)
- SETD5 (SET domain containing 5): Distal deletion 3p syndrome (ORPHA:1620, occasional); intellectual disability-facial dysmorphism syndrome due to SETD5 haploinsufficiency (OMIM:615761, 4/9)
- SGSM3: autosomal recessive intellectual developmental disorder 84 (OMIM:620401, 1/1)
- SH3PXD2B: Frank-Ter Haar syndrome (OMIM:249420, 12/16)
- SHH: Microform holoprosencephaly (ORPHA:280200, occasional)
- SHOC2: Noonan syndrome-like disorder with loose anagen hair (ORPHA:2701, frequent)
- SIK1: Early infantile developmental and epileptic encephalopathy (ORPHA:1934, very rare)
- SIM1: 6q16 microdeletion syndrome (ORPHA:171829, occasional)
- SIN3A: chromosome 15q24 deletion syndrome (OMIM:613406, 1/11)
- SIX3 (SIX homeobox 3): Microform holoprosencephaly (ORPHA:280200, occasional)
- SKI: Shprintzen-Goldberg syndrome (ORPHA:2462, occasional); Shprintzen-Goldberg syndrome (OMIM:182212, 9/37)
- SKIC3: trichohepatoenteric syndrome 1 (OMIM:222470)
- SLC13A1: hyposulfatemia with skeletal dysplasia (OMIM:621654, 1/1)
- SLC17A5: free sialic acid storage disease, infantile form (OMIM:269920)
- SLC25A22 (solute carrier family 25 member 22): Early infantile developmental and epileptic encephalopathy (ORPHA:1934, very rare)
- SLC25A46: neuropathy, hereditary motor and sensory, type 6B (OMIM:616505)
- SLC26A2: Achondrogenesis type 1B (ORPHA:93298, very frequent)
- SLC29A3: H syndrome (OMIM:602782, 1/2)
- SLC2A1: Epilepsy with myoclonic-atonic seizures (ORPHA:1942, very rare)
- SLC32A1: Early infantile developmental and epileptic encephalopathy (ORPHA:1934, very rare)
- SLC4A10 (solute carrier family 4 member 10): neurodevelopmental disorder with hypotonia and characteristic brain abnormalities (OMIM:620746, 1/11)
- SLC6A1 (solute carrier family 6 member 1): Epilepsy with myoclonic-atonic seizures (ORPHA:1942, very rare); Proximal 3p25.3 microdeletion syndrome (ORPHA:435638, occasional)
- SLC6A11: Proximal 3p25.3 microdeletion syndrome (ORPHA:435638, occasional)
- SLC6A9: atypical glycine encephalopathy (OMIM:617301)
- SMARCA2 (SWI/SNF related BAF chromatin remodeling complex subunit ATPase 2): intellectual disability-sparse hair-brachydactyly syndrome (OMIM:601358, 33/39); Nicolaides-Baraitser syndrome (ORPHA:3051, very frequent); blepharophimosis-impaired intellectual development syndrome (OMIM:619293, 3/14)
- SMARCA4: intellectual disability, autosomal dominant 16 (OMIM:614609); Coffin-Siris syndrome (ORPHA:1465, frequent)
- SMARCB1: intellectual disability, autosomal dominant 15 (OMIM:614608); Coffin-Siris syndrome (ORPHA:1465, frequent)
- SMARCC2: Coffin-Siris syndrome 8 (OMIM:618362, 6/15); Coffin-Siris syndrome (ORPHA:1465, frequent)
- SMARCD1: Coffin-Siris syndrome (ORPHA:1465, frequent)
- SMARCE1: Coffin-Siris syndrome (ORPHA:1465, frequent)
- SMC1A: Cornelia de Lange syndrome 2 (OMIM:300590); developmental and epileptic encephalopathy, 85, with or without midline brain defects (OMIM:301044, 1/10); Cornelia de Lange syndrome (ORPHA:199, very frequent)
- SMC3: Cornelia de Lange syndrome 3 (OMIM:610759, 9/17); Cornelia de Lange syndrome (ORPHA:199, very frequent)
- SMG9: heart and brain malformation syndrome (OMIM:616920, 1/2)
- SMS (spermine synthase): X-linked intellectual disability, Snyder type (ORPHA:3063, occasional); intellectual developmental disorder, X-linked, syndromic, Snyder-Robinson type (OMIM:309583, 2/2)
- SNRPN: Prader-Willi syndrome due to translocation (ORPHA:177907, occasional)
- SNX14: autosomal recessive spinocerebellar ataxia 20 (OMIM:616354)
- SOX11: intellectual developmental disorder with microcephaly and with or without ocular malformations or hypogonadotropic hypogonadism (OMIM:615866, 1/2); Coffin-Siris syndrome (ORPHA:1465, frequent)
- SOX4: Coffin-Siris syndrome 10 (OMIM:618506, 3/4); Coffin-Siris syndrome (ORPHA:1465, frequent)
- SPECC1L: Teebi hypertelorism syndrome 1 (OMIM:145420, 1/2)
- SPEN: Radio-Tartaglia syndrome (OMIM:619312, 4/32)
- SPOP: Nabais Sa-de Vries Syndrome, Type 2 (OMIM:618829, 1/5)
- SPOUT1: neurodevelopmental disorder with poor growth, seizures, and brain abnormalities (OMIM:621154, 3/3)
- SPTBN1: developmental delay, impaired speech, and behavioral abnormalities (OMIM:619475, 1/29)
- SUFU: Microform holoprosencephaly (ORPHA:280200, occasional); Isolated Joubert syndrome (ORPHA:475, occasional)
- SUMF1: mucosulfatidosis (OMIM:272200); Multiple sulfatase deficiency (ORPHA:585, frequent)
- SYNGAP1: Epilepsy with myoclonic-atonic seizures (ORPHA:1942, very rare)
- TAF1: X-linked intellectual disability-global development delay-facial dysmorphism-sacral caudal remnant syndrome (ORPHA:480907, frequent); intellectual developmental disorder, X-linked, syndromic 33 (OMIM:300966, 8/11)
- TAF4: intellectual developmental disorder, autosomal dominant 73 (OMIM:620450, 1/1)
- TAPT1: complex lethal osteochondrodysplasia (OMIM:616897)
- TBC1D20: Warburg micro syndrome 4 (OMIM:615663, 1/7); Micro syndrome (ORPHA:2510, very frequent)
- TBC1D24: DOORS syndrome (ORPHA:79500, very frequent); DOORS syndrome (OMIM:220500, 18/20)
- TBC1D32: Alsahan-Harris syndrome (OMIM:621307, 1/1)
- TBCK: hypotonia, infantile, with psychomotor retardation and characteristic facies 3 (OMIM:616900, 4/7)
- TBX6: Autosomal recessive spondylocostal dysostosis (ORPHA:2311, occasional); Autosomal dominant spondylocostal dysostosis (ORPHA:1797, frequent)
- TCF4 (transcription factor 4): Pitt-Hopkins syndrome (ORPHA:2896, very frequent)
- TCTN1: Isolated Joubert syndrome (ORPHA:475, occasional)
- TCTN2: Isolated Joubert syndrome (ORPHA:475, occasional)
- TCTN3: Isolated Joubert syndrome (ORPHA:475, occasional)
- TGIF1: Microform holoprosencephaly (ORPHA:280200, occasional)
- THOC2: arthrogryposis multiplex congenita-7, X-linked (OMIM:301127, 2/2)
- TMCO1: craniofacial dysmorphism, skeletal anomalies, and impaired intellectual development 1 (OMIM:213980, 11/11)
- TMEM138: Joubert syndrome with oculorenal defect (ORPHA:2318, occasional)
- TMEM216: Joubert syndrome with oculorenal defect (ORPHA:2318, occasional)
- TMEM218: Isolated Joubert syndrome (ORPHA:475, occasional)
- TMEM231: Joubert syndrome with oculorenal defect (ORPHA:2318, occasional)
- TMEM237: Joubert syndrome with renal defect (ORPHA:220497, occasional); Isolated Joubert syndrome (ORPHA:475, occasional); Joubert syndrome with oculorenal defect (ORPHA:2318, occasional)
- TMEM53 (transmembrane protein 53): craniotubular dysplasia, Ikegawa type (OMIM:619727, 2/5)
- TMEM67: Isolated Joubert syndrome (ORPHA:475, occasional); COACH syndrome 1 (OMIM:216360); Joubert syndrome with hepatic defect (ORPHA:1454, occasional)
- TMEM70: mitochondrial complex V (ATP synthase) deficiency, nuclear type 2 (OMIM:614052)
- TMEM94: intellectual developmental disorder with cardiac defects and dysmorphic facies (OMIM:618316)
- TOGARAM1: Isolated Joubert syndrome (ORPHA:475, occasional); Joubert syndrome 37 (OMIM:619185, 2/5)
- TONSL: spondyloepimetaphyseal dysplasia, sponastrime type (OMIM:271510); SPONASTRIME dysplasia (ORPHA:93357, occasional)
- TOR1A: arthrogryposis multiplex congenita 5 (OMIM:618947, 1/1)
- TRAF7: cardiac, facial, and digital anomalies with developmental delay (OMIM:618164, 7/42)
- TRIM33: Dislocation of the hip-dysmorphism syndrome (ORPHA:2412, frequent)
- TRIM8 (tripartite motif containing 8): Early infantile developmental and epileptic encephalopathy (ORPHA:1934, very rare)
- TRIO: intellectual developmental disorder, autosomal dominant 63, with macrocephaly (OMIM:618825, 1/7)
- TRIP11 (thyroid hormone receptor interactor 11): Achondrogenesis type 1A (ORPHA:93299, very frequent); achondrogenesis type IA (OMIM:200600)
- TRIP12: Clark-Baraitser syndrome (OMIM:617752, 2/16)
- TRMT10A: Primary microcephaly-mild intellectual disability-young-onset diabetes syndrome (ORPHA:391408, occasional)
- TRPM3: neurodevelopmental disorder with hypotonia, dysmorphic facies, and skeletal anomalies, with or without seizures (OMIM:620224, 1/7)
- TRPV6: hyperparathyroidism, transient neonatal (OMIM:618188, 1/6)
- TRRAP: developmental delay with or without dysmorphic facies and autism (OMIM:618454)
- TUBGCP4 (tubulin gamma complex component 4): Autosomal recessive chorioretinopathy-microcephaly syndrome (ORPHA:2518, frequent)
- TUBGCP6: Autosomal recessive chorioretinopathy-microcephaly syndrome (ORPHA:2518, frequent)
- TWIST2: Ablepharon macrostomia syndrome (ORPHA:920, frequent); Barber-Say syndrome (ORPHA:1231, very frequent); Barber-Say syndrome (OMIM:209885, 1/12)
- TXNDC15: meckel syndrome 14 (OMIM:619879, 1/1)
- UBE3B: oculocerebrofacial syndrome, Kaufman type (OMIM:244450, 4/4)
- UBR5: neurodevelopmental disorder with speech delay and behavioral abnormalities (OMIM:621372, 2/2)
- UFC1: neurodevelopmental disorder with spasticity and poor growth (OMIM:618076, 2/8)
- UNC13A: neurodevelopmental disorder with hypotonia, epilepsy, and absent speech (OMIM:621455, 1/1)
- UNC80: hypotonia, infantile, with psychomotor retardation and characteristic facies 2 (OMIM:616801)
- VAC14: Yunis-Varon syndrome (ORPHA:3472, frequent)
- VPS35L: Ritscher-Schinzel syndrome 3 (OMIM:619135, 2/2)
- VPS51: pontocerebellar hypoplasia, type 13 (OMIM:618606, 3/3)
- WDR19 (WD repeat domain 19): Cranioectodermal dysplasia (ORPHA:1515, frequent); cranioectodermal dysplasia 4 (OMIM:614378, 1/2)
- WDR26: Intellectual disability-seizures-abnormal gait-facial dysmorphism syndrome (ORPHA:513456, frequent); Skraban-Deardorff syndrome (OMIM:617616, 8/15)
- WDR35: Cranioectodermal dysplasia (ORPHA:1515, frequent)
- WDR4: Galloway-Mowat syndrome 6 (OMIM:618347, 2/2)
- WLS: Zaki syndrome (OMIM:619648, 3/8)
- WNT5A: autosomal dominant Robinow syndrome 1 (OMIM:180700, 3/6); Autosomal dominant Robinow syndrome (ORPHA:3107, very frequent)
- WWOX: developmental and epileptic encephalopathy, 28 (OMIM:616211, 3/21)
- XYLT1 (xylosyltransferase 1): Desbuquois syndrome (ORPHA:1425, very frequent)
- YWHAE: Miller-Dieker syndrome (ORPHA:531, very frequent)
- ZBTB20: Primrose syndrome (OMIM:259050, 2/6)
- ZBTB24 (zinc finger and BTB domain containing 24): immunodeficiency-centromeric instability-facial anomalies syndrome 2 (OMIM:614069)
- ZC4H2: Wieacker-Wolff syndrome, female-restricted (OMIM:301041); Wieacker-Wolff syndrome (OMIM:314580)
- ZIC2: Microform holoprosencephaly (ORPHA:280200, occasional); holoprosencephaly 5 (OMIM:609637, 22/30)
- ZMYM2: neurodevelopmental-craniofacial syndrome with variable renal and cardiac abnormalities (OMIM:619522, 1/19)
- ZNF292: intellectual developmental disorder, autosomal dominant 64 (OMIM:619188, 1/15)
- ZNF423 (zinc finger protein 423): Joubert syndrome with oculorenal defect (ORPHA:2318, occasional)
- ZNF462: Weiss-Kruszka syndrome (OMIM:618619, 11/24)
- ZNF699: DEGCAGS syndrome (OMIM:619488, 2/13)
- ZNHIT3: PEHO syndrome (ORPHA:2836, frequent)
